# SPI1 (Spi-1 proto-oncogene) (part 4 of 15)

Organism: Homo sapiens
Source: GTRD 20.06
Method: at least one ChIP-seq meta-cluster of the factor in the promoter, -1000 to +100 bp from the transcription start site

Bound genes, continued:
CXCL5, CXCL6, CXCL8, CXCL9, CXCR1, CXCR2, CXCR3, CXCR4, CXCR5, CXCR6, CXorf38, CXorf49C, CXorf58, CXorf65, CXXC1, CXXC4, CXXC4-AS1, CXXC5, CXXC5-AS1, CYB561, CYB561A3, CYB561D1, CYB561D2, CYB5A, CYB5B,
CYB5D1, CYB5D2, CYB5R1, CYB5R2, CYB5R3, CYB5R4, CYB5R5, CYBA, CYBB, CYBC1, CYBRD1, CYC1, CYCS, CYCSP23, CYCSP3, CYCSP42, CYCSP5, CYCSP52, CYCSP55, CYCSP56, CYCTP, CYFIP1, CYFIP2, CYGB, CYLD,
CYLD-AS1, CYLD-AS2, CYMP, CYMP-AS1, CYP11A1, CYP11B1, CYP11B2, CYP17A1, CYP17A1-AS1, CYP19A1, CYP1A1, CYP1B1, CYP1B1-AS1, CYP20A1, CYP21A1P, CYP21A2, CYP24A1, CYP26A1, CYP26B1, CYP27A1, CYP27B1, CYP27C1, CYP2A6, CYP2A7, CYP2AB1P,
CYP2AC1P, CYP2B6, CYP2B7P, CYP2C18, CYP2C23P, CYP2C58P, CYP2C61P, CYP2C8, CYP2D6, CYP2E1, CYP2F1, CYP2G1P, CYP2G2P, CYP2J2, CYP2R1, CYP2S1, CYP2T1P, CYP2T3P, CYP2U1, CYP2U1-AS1, CYP2W1, CYP39A1, CYP3A137P, CYP3A4, CYP3A43,
CYP3A5, CYP3A51P, CYP3A54P, CYP3A7, CYP3A7-CYP3A51P, CYP46A1, CYP4A11, CYP4A27P, CYP4A43P, CYP4A44P, CYP4B1, CYP4F12, CYP4F22, CYP4F26P, CYP4F3, CYP4F32P, CYP4F36P, CYP4F44P, CYP4F8, CYP4V2, CYP4Z1, CYP4Z2P, CYP51A1, CYP51A1-AS1, CYP7B1,
CYREN, CYRIA, CYRIB, CYS1, CYSLTR1, CYSLTR2, CYSRT1, CYSTM1, CYTH1, CYTH1P1, CYTH2, CYTH3, CYTH4, CYTIP, CYTL1, CYTOR, CYYR1-AS1, CZIB, CZIB-DT, D21S2088E, D2HGDH, DAAM1, DAAM2, DAAM2-AS1, DAB1,
DAB1-AS1, DAB2, DAB2IP, DACH1, DACH2, DACT1, DACT3, DACT3-AS1, DAD1, DAG1, DAGLA, DAGLB, DALRD3, DANCR, DAND5, DAO, DAOA, DAP, DAP-DT, DAP3, DAPK1, DAPK2, DAPK2-AS1, DAPK3, DAPL1,
DAPP1, DARS1, DARS1-AS1, DARS2, DAW1, DAXX, DAZAP1, DAZAP2, DAZL, DBF4, DBF4B, DBF4P2, DBH-AS1, DBI, DBIL5P, DBN1, DBNDD1, DBNDD2, DBNL, DBP, DBR1, DBT, DCAF1, DCAF10, DCAF11,
DCAF12, DCAF12L1, DCAF12L2, DCAF13, DCAF13P1, DCAF15, DCAF16, DCAF17, DCAF4, DCAF4L1, DCAF4L2, DCAF5, DCAF6, DCAF7, DCAF8, DCAF8-DT, DCAF8L1, DCAF8L2, DCAKD, DCANP1, DCBLD1, DCBLD2, DCC, DCDC1, DCDC2,
DCDC2B, DCDC2C, DCHS1, DCHS2, DCK, DCLK1, DCLK2, DCLK3, DCLRE1A, DCLRE1B, DCLRE1C, DCN, DCP1A, DCP1B, DCP2, DCPH1, DCPS, DCST2, DCSTAMP, DCT, DCTD, DCTN1, DCTN1-AS1, DCTN2, DCTN3,
DCTN4, DCTN5, DCTN6, DCTN6-DT, DCTPP1, DCUN1D1, DCUN1D2, DCUN1D3, DCUN1D4, DCUN1D5, DCXR, DCXR-DT, DDA1, DDAH1, DDAH2, DDB1, DDB2, DDC, DDC-AS1, DDERMMAL, DDHD1, DDHD1-DT, DDHD2, DDI1, DDI2,
DDIAS, DDIT3, DDIT4, DDIT4-AS1, DDIT4L, DDIT4L-AS1, DDN, DDN-AS1, DDO, DDOST, DDR1, DDR2, DDRGK1, DDTP1, DDX1, DDX10, DDX11, DDX11-AS1, DDX12B, DDX17, DDX18, DDX18P1, DDX18P3, DDX19A, DDX19A-DT,
DDX19B, DDX20, DDX21, DDX23, DDX24, DDX25, DDX27, DDX28, DDX31, DDX39A, DDX39B, DDX39B-AS1, DDX3P2, DDX3X, DDX3Y, DDX4, DDX41, DDX42, DDX46, DDX47, DDX49, DDX5, DDX50, DDX51, DDX52,
DDX53, DDX54, DDX55, DDX55P1, DDX56, DDX59, DDX59-AS1, DDX6, DDX60, DDX60L, DEAF1, DECR1, DECR2, DEDD, DEDD2, DEF6, DEF8, DEFA11P, DEFA3, DEFA4, DEFA8P, DEFA9P, DEFB1, DEFB104A, DEFB108B,
DEFB115, DEFB116, DEFB119, DEFB121, DEFB122, DEFB123, DEFB125, DEFB126, DEFB128, DEFB129, DEFB130C, DEFB130D, DEFB131B, DEFB135, DEFB136, DEGS1, DEGS2, DEK, DELE1, DELEC1, DEMA1, DENND10, DENND11, DENND1A, DENND1B,
DENND1C, DENND2A, DENND2B, DENND2C, DENND2D, DENND3, DENND3-AS1, DENND4A, DENND4B, DENND4C, DENND5A, DENND5B, DENND5B-AS1, DENND6A, DENND6A-DT, DENND6B, DENR, DENRP4, DEPDC1, DEPDC1-AS1, DEPDC1B, DEPDC4, DEPDC5, DEPDC7, DEPP1,
DEPTOR, DERA, DERL1, DERL2, DERL3, DES, DESI1, DESI2, DET1, DEUP1, DEXI, DFFA, DFFB, DGAT1, DGAT2, DGAT2-DT, DGAT2L6, DGAT2L7P, DGCR10, DGCR2, DGCR5, DGCR5-1, DGCR6L, DGCR8, DGKA,
DGKB, DGKD, DGKE, DGKG, DGKH, DGKI, DGKQ, DGKZ, DGLUCY, DGUOK, DGUOK-AS1, DHCR24, DHCR7, DHCR7-DT, DHDDS, DHDH, DHFR, DHFR2, DHH, DHH-AS1, DHODH, DHPS, DHRS1, DHRS11, DHRS12,
DHRS13, DHRS2, DHRS3, DHRS4, DHRS4-AS1, DHRS4L1, DHRS4L2, DHRS7, DHRS7B, DHRS7C, DHRS9, DHTKD1, DHX15, DHX16, DHX29, DHX30, DHX32, DHX33, DHX34, DHX35, DHX36, DHX37, DHX38, DHX40, DHX57,
DHX58, DHX8, DHX9, DIABLO, DIAPH1, DIAPH1-AS1, DIAPH2, DIAPH2-AS1, DIAPH3, DIAPH3-AS1, DICER1, DICER1-AS1, DIDO1, DIMT1, DIMT1P1, DIO1, DIO2, DIO2-AS1, DIO3OS, DIP2A, DIP2B, DIP2C, DIP2C-AS1, DIP2C-AS2, DIPK1A,
DIPK1B, DIPK2A, DIPK2B, DIRAS1, DIRAS3, DIRC3, DIS3, DIS3L, DIS3L-AS1, DIS3L2, DISC1, DISP1, DISP2, DISP3, DIXDC1, DKC1, DKFZP434A062, DKK1, DKK2, DKK2-AS2, DKK3, DKK4, DKKL1, DLAT, DLC1,
DLD, DLEC1, DLEC1P1, DLEU1-AS1, DLEU2, DLG1, DLG1-AS1, DLG2, DLG3, DLG3-AS1, DLG4, DLG5, DLGAP1, DLGAP1-AS3, DLGAP1-AS5, DLGAP1-AS6, DLGAP2, DLGAP3, DLGAP4, DLGAP4-AS1, DLGAP5, DLK1, DLK2, DLL1, DLL3,
DLL4, DLST, DLX1, DLX2, DLX2-DT, DLX3, DLX4, DLX5, DLX6, DMAC1, DMAC2, DMAC2L, DMAP1, DMBT1, DMBT1L1, DMC1, DMD, DMGDH, DMKN, DMP1, DMP1-AS1, DMPK, DMRT1, DMRT2, DMRT3,
DMRTA1, DMRTA2, DMTF1, DMTF1-AS1, DMTN, DMWD, DMXL1, DMXL2, DNA2, DNAAF1, DNAAF10, DNAAF11, DNAAF19, DNAAF2, DNAAF3, DNAAF3-AS1, DNAAF4, DNAAF4-CCPG1, DNAAF5, DNAAF6, DNAAF8, DNAAF9, DNAH1, DNAH10, DNAH11,
DNAH12, DNAH14, DNAH17, DNAH2, DNAH3, DNAH5, DNAH5-AS1, DNAH6, DNAH7, DNAH8, DNAH9, DNAI1, DNAI2, DNAI3, DNAI4, DNAI7, DNAJA1, DNAJA1P1, DNAJA1P4, DNAJA2, DNAJA2-DT, DNAJA3, DNAJA4, DNAJA4-DT, DNAJB1,
DNAJB11, DNAJB12, DNAJB13, DNAJB14, DNAJB1P2, DNAJB2, DNAJB4, DNAJB5, DNAJB5-DT, DNAJB5P1, DNAJB6, DNAJB6P7, DNAJB6P8, DNAJB7, DNAJB8, DNAJB9, DNAJC1, DNAJC10, DNAJC11, DNAJC12, DNAJC13, DNAJC14, DNAJC15, DNAJC16, DNAJC17,
DNAJC18, DNAJC19, DNAJC19P2, DNAJC2, DNAJC21, DNAJC22, DNAJC24, DNAJC25, DNAJC25-GNG10, DNAJC27, DNAJC27-AS1, DNAJC28, DNAJC3, DNAJC3-DT, DNAJC30, DNAJC4, DNAJC5, DNAJC5B, DNAJC5G, DNAJC6, DNAJC7, DNAJC8, DNAJC9, DNAJC9-AS1, DNAL1,
DNAL4, DNALI1, DNASE1, DNASE1L1, DNASE1L2, DNASE1L3, DNASE2, DNASE2B, DND1, DNER, DNHD1, DNLZ, DNM1, DNM1L, DNM1P17, DNM1P46, DNM1P49, DNM2, DNM3, DNM3-IT1, DNMBP, DNMBP-AS1, DNMT1, DNMT3A, DNMT3B,
DNMT3L, DNPEP, DNPEP-AS1, DNPH1, DNTTIP1, DNTTIP2, DOC2A, DOC2B, DOCK1, DOCK10, DOCK11, DOCK2, DOCK3, DOCK4, DOCK4-AS1, DOCK5, DOCK6, DOCK7, DOCK7-DT, DOCK8, DOCK8-AS1, DOCK9, DOHH, DOK1, DOK2,
DOK3, DOK4, DOK5, DOK6, DOK7, DOLK, DOLPP1, DONSON, DOP1A, DOP1B, DORIP1, DOT1L, DOT1L-AS1, DPAGT1, DPCD, DPEP1, DPEP2, DPF1, DPF2, DPF3, DPH1, DPH2, DPH3, DPH3P2, DPH5,
DPH5-DT, DPH6, DPH6-DT, DPH7, DPM1, DPM2, DPM3, DPP10, DPP10-AS1, DPP3, DPP4, DPP6, DPP7, DPP8, DPP9, DPP9-AS1, DPPA2, DPPA3P6, DPPA3P7, DPPA4, DPPA4P2, DPPA5P2, DPRXP4, DPT, DPY19L1,
DPY19L2, DPY19L2P1, DPY19L2P2, DPY19L2P3, DPY19L3, DPY19L3-DT, DPY19L4, DPY30, DPYD, DPYD-AS1, DPYD-AS2, DPYS, DPYSL2, DPYSL3, DPYSL4, DPYSL5, DQX1, DR1, DRAM1, DRAM2, DRAP1, DRC1, DRC10, DRC11, DRC11L,
DRC12, DRC2, DRC3, DRC4, DRC5, DRC7, DRC8, DRC9, DRD1, DRD2, DRD3, DRD4, DRG1, DRG2, DRGX, DRICH1, DROSHA, DRP2, DSC1, DSC2, DSC3, DSCAM-AS1, DSCAML1, DSCC1, DSCR10,
DSCR4, DSCR8, DSCR9, DSE, DSEL, DSG1-AS1, DSG2, DSG3, DSG4, DSN1, DSP, DSP-AS1, DSPP, DST, DSTN, DSTYK, DTD1, DTD1-AS1, DTD2, DTHD1, DTL, DTNA, DTNA-AS1, DTNB, DTNBP1,
DTWD1, DTWD1P1, DTWD2, DTX1, DTX2, DTX2P1-UPK3BP1-PMS2P11, DTX3, DTX3L, DTX4, DTYMK, DUBR, DUOX1, DUOXA1, DUS1L, DUS2, DUS3L, DUS4L, DUSP1, DUSP10, DUSP11, DUSP12, DUSP12P1, DUSP13B, DUSP14, DUSP15,
DUSP16, DUSP18, DUSP19, DUSP2, DUSP22, DUSP23, DUSP26, DUSP28, DUSP29, DUSP3, DUSP4, DUSP5, DUSP6, DUSP7, DUSP8, DUT, DUT-AS1, DUTP3, DUTP4, DUTP6, DUX4, DUX4L17, DUX4L18, DUX4L26, DUX4L27,
DUX4L28, DUX4L31, DUX4L34, DUX4L37, DUXA, DUXAP11, DUXB, DVL1, DVL2, DVL3, DXO, DYDC1, DYDC2, DYM, DYM-AS1, DYNAP, DYNC1H1, DYNC1I1, DYNC1I2, DYNC1LI1, DYNC1LI2, DYNC1LI2-DT, DYNC2H1, DYNC2I1, DYNC2I2,
DYNC2LI1, DYNLL1, DYNLL2, DYNLL2-DT, DYNLRB1, DYNLRB2, DYNLT1, DYNLT2, DYNLT2B, DYNLT3, DYNLT4, DYNLT5, DYRK1A, DYRK1B, DYRK2, DYRK3, DYRK3-AS1, DYRK4, DYSF, DYTN, DZANK1, DZIP1, DZIP1L, DZIP3, E2F1,
E2F2, E2F3, E2F4, E2F5, E2F6, E2F7, E2F8, E4F1, EAF1, EAF2, EAPP, EARS2, EBAG9, EBAG9P1, EBF1, EBF2, EBF3, EBF4, EBI3, EBLN1, EBLN2, EBLN3P, EBNA1BP2, EBP, EBPL,
ECD, ECE1, ECE1-AS1, ECE2, ECEL1, ECEL1P2, ECH1, ECHDC1, ECHDC2, ECHDC3, ECHS1, ECI1, ECI1-AS1, ECI2, ECI2-DT, ECM1, ECM2, ECPAS, ECRG4, ECSCR, ECSIT, ECT2, ECT2L, EDA2R, EDAR,
EDARADD, EDC3, EDC4, EDDM13, EDDM3A, EDEM1, EDEM2, EDEM3, EDF1, EDIL3, EDIL3-DT, EDN1, EDN2, EDNRA, EDNRB, EDRF1, EDRF1-DT, EEA1, EED, EEF1A1, EEF1A1P10, EEF1A1P21, EEF1A1P23, EEF1A1P24, EEF1A1P26,
EEF1A1P3, EEF1A1P31, EEF1A1P34, EEF1A1P36, EEF1A1P4, EEF1A1P44, EEF1A1P45, EEF1A1P46, EEF1A2, EEF1AKMT1, EEF1AKMT2, EEF1AKMT3, EEF1B2, EEF1B2P5, EEF1B2P6, EEF1D, EEF1DP2, EEF1DP6, EEF1E1, EEF1G, EEF1GP3, EEF1GP4, EEF1GP6, EEF2, EEF2K,
EEF2KMT, EEFSEC, EEIG1, EEIG2, EEPD1, EFCAB10, EFCAB11, EFCAB12, EFCAB13, EFCAB14, EFCAB14-AS1, EFCAB3, EFCAB5, EFCAB6, EFCAB6-DT, EFCAB7, EFCAB8, EFCAB9, EFCC1, EFEMP2, EFHB, EFHC1, EFHC2, EFHD1, EFHD2,
EFL1, EFL1P2, EFNA1, EFNA2, EFNA3, EFNA4, EFNA4-EFNA3, EFNA5, EFNB1, EFNB2, EFNB3, EFR3A, EFR3B, EFTUD2, EGF, EGFL7, EGFL8, EGFLAM, EGFLAM-AS1, EGFLAM-AS4, EGFLAM-AS5, EGFR-AS1, EGILA, EGLN1, EGLN2,
EGLN3, EGOT, EGR1, EGR2, EGR3, EGR4, EHBP1, EHBP1-AS1, EHBP1L1, EHD1, EHD2, EHD3, EHD4, EHF, EHHADH, EHMT1, EHMT2, EI24, EID1, EID2, EID2B, EIF1, EIF1AD, EIF1AX, EIF1AY,
EIF1B, EIF1P4, EIF2A, EIF2AK1, EIF2AK2, EIF2AK3, EIF2AK3-AS1, EIF2AK3-DT, EIF2AK4, EIF2AP1, EIF2AP2, EIF2AP3, EIF2AP4, EIF2B1, EIF2B2, EIF2B3, EIF2B4, EIF2B5, EIF2D, EIF2S1, EIF2S2, EIF2S3, EIF3A, EIF3B, EIF3D,
EIF3E, EIF3EP1, EIF3EP2, EIF3F, EIF3FP2, EIF3FP3, EIF3G, EIF3H, EIF3I, EIF3J, EIF3J-DT, EIF3K, EIF3KP1, EIF3KP3, EIF3L, EIF3LP3, EIF3M, EIF4A1, EIF4A1P4, EIF4A1P7, EIF4A2, EIF4A3, EIF4B, EIF4BP3, EIF4BP4,
EIF4BP5, EIF4BP8, EIF4E, EIF4E1B, EIF4E2, EIF4E2P1, EIF4E3, EIF4EBP1, EIF4EBP2, EIF4EBP3, EIF4ENIF1, EIF4G1, EIF4G2, EIF4G3, EIF4H, EIF5, EIF5A, EIF5A2, EIF5AP2, EIF5B, EIF6, EIPR1, ELAC1, ELAC2, ELANE,
ELAPOR1, ELAPOR2, ELAVL1, ELAVL2, ELAVL3, ELAVL4, ELAVL4-AS1, ELF1, ELF2, ELF3, ELF4, ELF5, ELFN1, ELFN1-AS1, ELFN2, ELK1, ELK2AP, ELK3, ELK4, ELL, ELL2, ELL2P2, ELL3, ELMO1, ELMO1-AS1,
ELMO2, ELMO2P1, ELMO3, ELMOD2, ELMOD3, ELN, ELN-AS1, ELOA, ELOA-AS1, ELOA2, ELOA3D, ELOAP1, ELOB, ELOC, ELOCP23, ELOCP31, ELOF1, ELOVL1, ELOVL2, ELOVL2-AS1, ELOVL3, ELOVL4, ELOVL5, ELOVL6, ELOVL7,
ELP1, ELP2, ELP3, ELP4, ELP4-AS1, ELP5, ELP6, ELSPBP1, EMB, EMBP1, EMC1, EMC1-AS1, EMC10, EMC2, EMC3, EMC4, EMC6, EMC7, EMC8, EMC9, EMCN, EMD, EME1, EME2, EMG1,
EMG1-1, EMID1, EMILIN1, EMILIN2, EMILIN3, EML1, EML2, EML2-AS1, EML3, EML4, EML4-AS1, EML5, EML6, EMP1, EMP2, EMP3, EMSY, EMSY-DT, EMX1, EMX2, EMX2OS, EN2-DT, ENAH, ENAHP1, ENAM,
ENC1, ENDOD1, ENDOG, ENDOU, ENDOV, ENG, ENGASE, ENHO, ENKD1, ENKUR, ENO1, ENO1-AS1, ENO1P3, ENO2, ENO3, ENO4, ENOPH1, ENOSF1, ENOX1, ENOX2, ENPEP, ENPP1, ENPP2, ENPP3, ENPP4,
ENPP5, ENPP6, ENPP7, ENPP7P14, ENPP7P2, ENPP7P4, ENSA, ENSG00000004866, ENSG00000018607, ENSG00000063587, ENSG00000064489, ENSG00000069712, ENSG00000093100, ENSG00000100101, ENSG00000103472, ENSG00000105694, ENSG00000105793, ENSG00000105889, ENSG00000106540, ENSG00000108516, ENSG00000111671, ENSG00000111780, ENSG00000111850, ENSG00000112541, ENSG00000114374,
ENSG00000115239, ENSG00000115934, ENSG00000116957, ENSG00000118903, ENSG00000118976, ENSG00000118990, ENSG00000119812, ENSG00000120341, ENSG00000120709, ENSG00000121388, ENSG00000122043, ENSG00000122872, ENSG00000124224, ENSG00000124593, ENSG00000125385, ENSG00000125514, ENSG00000125695, ENSG00000126861, ENSG00000128692, ENSG00000130201, ENSG00000130703, ENSG00000131982, ENSG00000132832, ENSG00000133808, ENSG00000133961,
ENSG00000136315, ENSG00000137843, ENSG00000139323, ENSG00000139656, ENSG00000140650, ENSG00000141858, ENSG00000141979, ENSG00000142539, ENSG00000144455, ENSG00000144785, ENSG00000145075, ENSG00000145391, ENSG00000145979, ENSG00000146147, ENSG00000146521, ENSG00000148362, ENSG00000149443, ENSG00000149557, ENSG00000150076, ENSG00000150526, ENSG00000150732, ENSG00000151067, ENSG00000151327, ENSG00000151611, ENSG00000152926,
ENSG00000154874, ENSG00000155070, ENSG00000156273, ENSG00000157021, ENSG00000157306, ENSG00000158169, ENSG00000158747, ENSG00000159216, ENSG00000159239, ENSG00000159247, ENSG00000159712, ENSG00000162685, ENSG00000162699, ENSG00000162840, ENSG00000163156, ENSG00000163602, ENSG00000164053, ENSG00000164393, ENSG00000164616, ENSG00000165121, ENSG00000166007, ENSG00000166104, ENSG00000166272, ENSG00000166848, ENSG00000166984,
ENSG00000167459, ENSG00000167774, ENSG00000167807, ENSG00000168129, ENSG00000168630, ENSG00000168746, ENSG00000168852, ENSG00000169084, ENSG00000169093, ENSG00000169253, ENSG00000170089, ENSG00000170409, ENSG00000170647, ENSG00000170688, ENSG00000170919, ENSG00000171483, ENSG00000171570, ENSG00000171714, ENSG00000172014, ENSG00000172148, ENSG00000172186, ENSG00000172799, ENSG00000172912, ENSG00000172974, ENSG00000173366,
ENSG00000173810, ENSG00000173867, ENSG00000173954, ENSG00000174403, ENSG00000174495, ENSG00000174680, ENSG00000174840, ENSG00000174912, ENSG00000174930, ENSG00000175170, ENSG00000175604, ENSG00000175741, ENSG00000175779, ENSG00000175841, ENSG00000176124, ENSG00000176183, ENSG00000176222, ENSG00000176243, ENSG00000176378, ENSG00000176510, ENSG00000176654, ENSG00000176659, ENSG00000176700, ENSG00000176761, ENSG00000176882,
ENSG00000176912, ENSG00000176933, ENSG00000176970, ENSG00000176998, ENSG00000177261, ENSG00000177337, ENSG00000177418, ENSG00000177738, ENSG00000177770, ENSG00000177822, ENSG00000177855, ENSG00000178082, ENSG00000178458, ENSG00000178596, ENSG00000178631, ENSG00000178636, ENSG00000178654, ENSG00000178734, ENSG00000178836, ENSG00000178882, ENSG00000179038, ENSG00000179082, ENSG00000179101, ENSG00000179141, ENSG00000179277,
ENSG00000179342, ENSG00000179362, ENSG00000179420, ENSG00000179899, ENSG00000179967, ENSG00000179994, ENSG00000179997, ENSG00000180015, ENSG00000180019, ENSG00000180071, ENSG00000180172, ENSG00000180189, ENSG00000180385, ENSG00000180581, ENSG00000180610, ENSG00000180867, ENSG00000181101, ENSG00000181135, ENSG00000181222, ENSG00000181227, ENSG00000181355, ENSG00000181741, ENSG00000182000, ENSG00000182057, ENSG00000182109,
ENSG00000182257, ENSG00000182347, ENSG00000182621, ENSG00000182814, ENSG00000182912, ENSG00000182965, ENSG00000183022, ENSG00000183122, ENSG00000183239, ENSG00000183308, ENSG00000183432, ENSG00000183586, ENSG00000183663, ENSG00000183674, ENSG00000184012, ENSG00000184068, ENSG00000184220, ENSG00000184414, ENSG00000184523, ENSG00000185031, ENSG00000185087, ENSG00000185168, ENSG00000185182, ENSG00000185390, ENSG00000185641,
ENSG00000185834, ENSG00000185960, ENSG00000186047, ENSG00000186076, ENSG00000186152, ENSG00000186184, ENSG00000186301, ENSG00000186369, ENSG00000186448, ENSG00000186743, ENSG00000186854, ENSG00000187103, ENSG00000187172, ENSG00000187481, ENSG00000187534, ENSG00000187536, ENSG00000187589, ENSG00000187695, ENSG00000187762, ENSG00000187952, ENSG00000188002, ENSG00000188086, ENSG00000188185, ENSG00000188223, ENSG00000188280,
ENSG00000188314, ENSG00000188365, ENSG00000188477, ENSG00000188765, ENSG00000188801, ENSG00000188828, ENSG00000188850, ENSG00000189089, ENSG00000189295, ENSG00000189348, ENSG00000189423, ENSG00000196114, ENSG00000196242, ENSG00000196266, ENSG00000196295, ENSG00000196301, ENSG00000196390, ENSG00000196395, ENSG00000196433, ENSG00000196593, ENSG00000196605, ENSG00000196656, ENSG00000196661, ENSG00000196741, ENSG00000196826,
ENSG00000196951, ENSG00000197099, ENSG00000197182, ENSG00000197214, ENSG00000197536, ENSG00000197582, ENSG00000197882, ENSG00000197912, ENSG00000197943, ENSG00000198106, ENSG00000198211, ENSG00000198580, ENSG00000198788, ENSG00000198857, ENSG00000198923, ENSG00000198948, ENSG00000199319, ENSG00000199420, ENSG00000199523, ENSG00000199719, ENSG00000199730, ENSG00000199815, ENSG00000199831, ENSG00000199880, ENSG00000199883,
ENSG00000199906, ENSG00000199975, ENSG00000200084, ENSG00000200091, ENSG00000200131, ENSG00000200198, ENSG00000200243, ENSG00000200304, ENSG00000200385, ENSG00000200475, ENSG00000200488, ENSG00000200570, ENSG00000200708, ENSG00000200741, ENSG00000200783, ENSG00000200890, ENSG00000200895, ENSG00000200966, ENSG00000201010, ENSG00000201066, ENSG00000201078, ENSG00000201384, ENSG00000201423, ENSG00000201458, ENSG00000201510,
ENSG00000201533, ENSG00000201581, ENSG00000201600, ENSG00000201628, ENSG00000201640, ENSG00000201715, ENSG00000201827, ENSG00000201931, ENSG00000202093, ENSG00000202187, ENSG00000202216, ENSG00000202249, ENSG00000202260, ENSG00000202344, ENSG00000202360, ENSG00000202415, ENSG00000202512, ENSG00000203307, ENSG00000203321, ENSG00000203362, ENSG00000203363, ENSG00000203395, ENSG00000203397, ENSG00000203414, ENSG00000203435,
ENSG00000203441, ENSG00000203497, ENSG00000203546, ENSG00000203588, ENSG00000203648, ENSG00000203706, ENSG00000203709, ENSG00000203761, ENSG00000203804, ENSG00000203855, ENSG00000204003, ENSG00000204055, ENSG00000204060, ENSG00000204121, ENSG00000204183, ENSG00000204188, ENSG00000204293, ENSG00000204352, ENSG00000204399, ENSG00000204403, ENSG00000204422, ENSG00000204429, ENSG00000204434, ENSG00000204528, ENSG00000204584,
ENSG00000204637, ENSG00000204662, ENSG00000204685, ENSG00000204709, ENSG00000204791, ENSG00000204860, ENSG00000204872, ENSG00000204894, ENSG00000204933, ENSG00000205018, ENSG00000205105, ENSG00000205360, ENSG00000205361, ENSG00000205414, ENSG00000205424, ENSG00000205433, ENSG00000205449, ENSG00000205464, ENSG00000205488, ENSG00000205534, ENSG00000205579, ENSG00000205596, ENSG00000205622, ENSG00000205625, ENSG00000205682,
ENSG00000205794, ENSG00000205822, ENSG00000205879, ENSG00000206120, ENSG00000206144, ENSG00000206145, ENSG00000206228, ENSG00000206417, ENSG00000206549, ENSG00000206828, ENSG00000206832, ENSG00000206976, ENSG00000211643, ENSG00000211673, ENSG00000211676, ENSG00000211678, ENSG00000211682, ENSG00000211683, ENSG00000211808, ENSG00000211829, ENSG00000212051, ENSG00000212127, ENSG00000212163, ENSG00000212555, ENSG00000212789,
ENSG00000212961, ENSG00000212978, ENSG00000212994, ENSG00000213003, ENSG00000213014, ENSG00000213016, ENSG00000213025, ENSG00000213026, ENSG00000213028, ENSG00000213033, ENSG00000213046, ENSG00000213060, ENSG00000213061, ENSG00000213076, ENSG00000213089, ENSG00000213091, ENSG00000213104, ENSG00000213110, ENSG00000213117, ENSG00000213118, ENSG00000213122, ENSG00000213131, ENSG00000213133, ENSG00000213137, ENSG00000213148,
ENSG00000213159, ENSG00000213160, ENSG00000213170, ENSG00000213172, ENSG00000213174, ENSG00000213184, ENSG00000213194, ENSG00000213204, ENSG00000213205, ENSG00000213212, ENSG00000213216, ENSG00000213228, ENSG00000213234, ENSG00000213237, ENSG00000213250, ENSG00000213262, ENSG00000213264, ENSG00000213297, ENSG00000213300, ENSG00000213310, ENSG00000213331, ENSG00000213362, ENSG00000213376, ENSG00000213386, ENSG00000213400,
ENSG00000213406, ENSG00000213423, ENSG00000213443, ENSG00000213453, ENSG00000213461, ENSG00000213467, ENSG00000213478, ENSG00000213483, ENSG00000213486, ENSG00000213509, ENSG00000213513, ENSG00000213522, ENSG00000213530, ENSG00000213536, ENSG00000213540, ENSG00000213543, ENSG00000213560, ENSG00000213561, ENSG00000213574, ENSG00000213579, ENSG00000213587, ENSG00000213590, ENSG00000213592, ENSG00000213594, ENSG00000213601,
ENSG00000213604, ENSG00000213605, ENSG00000213608, ENSG00000213620, ENSG00000213644, ENSG00000213673, ENSG00000213697, ENSG00000213701, ENSG00000213703, ENSG00000213704, ENSG00000213707, ENSG00000213711, ENSG00000213713, ENSG00000213730, ENSG00000213731, ENSG00000213761, ENSG00000213763, ENSG00000213772, ENSG00000213778, ENSG00000213786, ENSG00000213857, ENSG00000213871, ENSG00000213872, ENSG00000213877, ENSG00000213881,
ENSG00000213885, ENSG00000213888, ENSG00000213904, ENSG00000213946, ENSG00000213956, ENSG00000213959, ENSG00000213962, ENSG00000213964, ENSG00000213981, ENSG00000213987, ENSG00000213999, ENSG00000214018, ENSG00000214077, ENSG00000214106, ENSG00000214121, ENSG00000214145, ENSG00000214161, ENSG00000214178, ENSG00000214189, ENSG00000214190, ENSG00000214192, ENSG00000214199, ENSG00000214222, ENSG00000214244, ENSG00000214264,
ENSG00000214266, ENSG00000214281, ENSG00000214283, ENSG00000214286, ENSG00000214288, ENSG00000214301, ENSG00000214318, ENSG00000214347, ENSG00000214366, ENSG00000214369, ENSG00000214380, ENSG00000214425, ENSG00000214428, ENSG00000214433, ENSG00000214439, ENSG00000214455, ENSG00000214465, ENSG00000214533, ENSG00000214534, ENSG00000214546, ENSG00000214549, ENSG00000214552, ENSG00000214559, ENSG00000214581, ENSG00000214593,
ENSG00000214646, ENSG00000214657, ENSG00000214659, ENSG00000214669, ENSG00000214743, ENSG00000214759, ENSG00000214772, ENSG00000214776, ENSG00000214788, ENSG00000214796, ENSG00000214807, ENSG00000214823, ENSG00000214826, ENSG00000214857, ENSG00000214867, ENSG00000214869, ENSG00000214880, ENSG00000214881, ENSG00000214886, ENSG00000214889, ENSG00000214890, ENSG00000214900, ENSG00000214904, ENSG00000214908, ENSG00000214975,
ENSG00000214999, ENSG00000215002, ENSG00000215004, ENSG00000215057, ENSG00000215067, ENSG00000215086, ENSG00000215094, ENSG00000215105, ENSG00000215146, ENSG00000215154, ENSG00000215156, ENSG00000215158, ENSG00000215165, ENSG00000215177, ENSG00000215184, ENSG00000215223, ENSG00000215237, ENSG00000215284, ENSG00000215296, ENSG00000215297, ENSG00000215311, ENSG00000215349, ENSG00000215367, ENSG00000215368, ENSG00000215369,
ENSG00000215380, ENSG00000215381, ENSG00000215418, ENSG00000215440, ENSG00000215447, ENSG00000215452, ENSG00000215464, ENSG00000215478, ENSG00000215482, ENSG00000215483, ENSG00000215562, ENSG00000215572, ENSG00000215765, ENSG00000215785, ENSG00000215790, ENSG00000215800, ENSG00000215802, ENSG00000215811, ENSG00000215838, ENSG00000215840, ENSG00000215873, ENSG00000215878, ENSG00000216316, ENSG00000216324, ENSG00000216331,
ENSG00000216352, ENSG00000216360, ENSG00000216378, ENSG00000216475, ENSG00000216519, ENSG00000216523, ENSG00000216560, ENSG00000216621, ENSG00000216624, ENSG00000216657, ENSG00000216663, ENSG00000216687, ENSG00000216710, ENSG00000216721, ENSG00000216723, ENSG00000216753, ENSG00000216775, ENSG00000216781, ENSG00000216811, ENSG00000216835, ENSG00000216844, ENSG00000216859, ENSG00000216906, ENSG00000217027, ENSG00000217041,
ENSG00000217067, ENSG00000217078, ENSG00000217085, ENSG00000217094, ENSG00000217159, ENSG00000217241, ENSG00000217272, ENSG00000217314, ENSG00000217330, ENSG00000217331, ENSG00000217372, ENSG00000217404, ENSG00000217447, ENSG00000217488, ENSG00000217495, ENSG00000217527, ENSG00000217585, ENSG00000217612, ENSG00000217643, ENSG00000217686, ENSG00000217718, ENSG00000217746, ENSG00000217769, ENSG00000217776, ENSG00000217786,
ENSG00000217801, ENSG00000217805, ENSG00000217825, ENSG00000217862, ENSG00000217878, ENSG00000217897, ENSG00000217950, ENSG00000218018, ENSG00000218027, ENSG00000218048, ENSG00000218143, ENSG00000218173, ENSG00000218180, ENSG00000218213, ENSG00000218226, ENSG00000218300, ENSG00000218313, ENSG00000218363, ENSG00000218418, ENSG00000218428, ENSG00000218483, ENSG00000218499, ENSG00000218536, ENSG00000218561, ENSG00000218582,
ENSG00000218586, ENSG00000218596, ENSG00000218617, ENSG00000218672, ENSG00000218676, ENSG00000218682, ENSG00000218698, ENSG00000218725, ENSG00000218730, ENSG00000218748, ENSG00000218757, ENSG00000218772, ENSG00000218793, ENSG00000218803, ENSG00000218834, ENSG00000218890, ENSG00000218902, ENSG00000219027, ENSG00000219039, ENSG00000219085, ENSG00000219149, ENSG00000219150, ENSG00000219159, ENSG00000219163, ENSG00000219262,
ENSG00000219273, ENSG00000219274, ENSG00000219284, ENSG00000219294, ENSG00000219298, ENSG00000219302, ENSG00000219329, ENSG00000219375, ENSG00000219391, ENSG00000219392, ENSG00000219433, ENSG00000219487, ENSG00000219491, ENSG00000219529, ENSG00000219532, ENSG00000219549, ENSG00000219553, ENSG00000219575, ENSG00000219604, ENSG00000219619, ENSG00000219622, ENSG00000219627, ENSG00000219653, ENSG00000219666, ENSG00000219681,
ENSG00000219682, ENSG00000219700, ENSG00000219757, ENSG00000219797, ENSG00000219807, ENSG00000219881, ENSG00000219891, ENSG00000219928, ENSG00000219930, ENSG00000219951, ENSG00000219986, ENSG00000219993, ENSG00000220030, ENSG00000220076, ENSG00000220130, ENSG00000220131, ENSG00000220139, ENSG00000220154, ENSG00000220204, ENSG00000220240, ENSG00000220256, ENSG00000220291, ENSG00000220326, ENSG00000220370, ENSG00000220377,
ENSG00000220412, ENSG00000220505, ENSG00000220506, ENSG00000220515, ENSG00000220540, ENSG00000220541, ENSG00000220585, ENSG00000220600, ENSG00000220614, ENSG00000220660, ENSG00000220730, ENSG00000220739, ENSG00000220745, ENSG00000220748, ENSG00000220758, ENSG00000220804, ENSG00000220848, ENSG00000220871, ENSG00000220884, ENSG00000220913, ENSG00000220924, ENSG00000220960, ENSG00000220986, ENSG00000221031, ENSG00000221514,
ENSG00000221725, ENSG00000221753, ENSG00000221930, ENSG00000221961, ENSG00000221990, ENSG00000222024, ENSG00000222210, ENSG00000222397, ENSG00000222438, ENSG00000222449, ENSG00000222460, ENSG00000222515, ENSG00000222736, ENSG00000222895, ENSG00000223006, ENSG00000223012, ENSG00000223282, ENSG00000223313, ENSG00000223353, ENSG00000223391, ENSG00000223393, ENSG00000223396, ENSG00000223398, ENSG00000223401, ENSG00000223416,
ENSG00000223421, ENSG00000223429, ENSG00000223436, ENSG00000223455, ENSG00000223458, ENSG00000223470, ENSG00000223473, ENSG00000223475, ENSG00000223478, ENSG00000223485, ENSG00000223488, ENSG00000223503, ENSG00000223506, ENSG00000223508, ENSG00000223509, ENSG00000223514, ENSG00000223519, ENSG00000223528, ENSG00000223546, ENSG00000223559, ENSG00000223571, ENSG00000223575, ENSG00000223586, ENSG00000223608, ENSG00000223612,
ENSG00000223615, ENSG00000223617, ENSG00000223620, ENSG00000223625, ENSG00000223635, ENSG00000223646, ENSG00000223653, ENSG00000223669, ENSG00000223672, ENSG00000223679, ENSG00000223688, ENSG00000223691, ENSG00000223715, ENSG00000223716, ENSG00000223721, ENSG00000223724, ENSG00000223725, ENSG00000223734, ENSG00000223741, ENSG00000223745, ENSG00000223746, ENSG00000223749, ENSG00000223751, ENSG00000223768, ENSG00000223774,
ENSG00000223777, ENSG00000223787, ENSG00000223791, ENSG00000223797, ENSG00000223799, ENSG00000223804, ENSG00000223813, ENSG00000223815, ENSG00000223819, ENSG00000223822, ENSG00000223825, ENSG00000223828, ENSG00000223836, ENSG00000223841, ENSG00000223843, ENSG00000223847, ENSG00000223866, ENSG00000223867, ENSG00000223869, ENSG00000223880, ENSG00000223890, ENSG00000223896, ENSG00000223897, ENSG00000223899, ENSG00000223908,
ENSG00000223910, ENSG00000223920, ENSG00000223928, ENSG00000223935, ENSG00000223948, ENSG00000223962, ENSG00000223965, ENSG00000223968, ENSG00000223973, ENSG00000223993, ENSG00000224007, ENSG00000224027, ENSG00000224031, ENSG00000224032, ENSG00000224040, ENSG00000224043, ENSG00000224054, ENSG00000224059, ENSG00000224063, ENSG00000224066, ENSG00000224069, ENSG00000224078, ENSG00000224079, ENSG00000224086, ENSG00000224092,
ENSG00000224093, ENSG00000224104, ENSG00000224129, ENSG00000224136, ENSG00000224144, ENSG00000224155, ENSG00000224157, ENSG00000224159, ENSG00000224160, ENSG00000224161, ENSG00000224162, ENSG00000224167, ENSG00000224172, ENSG00000224187, ENSG00000224192, ENSG00000224207, ENSG00000224219, ENSG00000224220, ENSG00000224222, ENSG00000224224, ENSG00000224231, ENSG00000224232, ENSG00000224237, ENSG00000224260, ENSG00000224263
